# transcription factor TFIIA complex

Organism: Canis lupus familiaris
Source: Gene Ontology annotations
Aspect: cellular component
Evidence codes: IBA biological aspect of ancestor; IEA electronic annotation

A component of the transcription machinery of RNA Polymerase II. In humans, TFIIA is a heterotrimer composed of an alpha (P35), beta (P19) and gamma subunits (P12).

Genes annotated directly (3):
- GTF2A1L (general transcription factor IIA subunit 1 like): part of, IEA; IBA
- A0A8I3PF49: part of, IEA; IBA
- GTF2A1 (general transcription factor IIA subunit 1): part of, IEA; IBA

Genes annotated directly: part of, IEA (6):
- A0A8I3S9Z7
- TBP (TATA-box binding protein)
- GTF2A2 (general transcription factor IIA subunit 2)
- A0A8I3PV02
- A0A8I3PNV4
- A0A8I3RRI1

Identifier: GO:0005672
Parent terms: is a RNA polymerase II transcription regulator complex; part of RNA polymerase II, holoenzyme
